# developmental and epileptic encephalopathy 115

Organism: Caenorhabditis elegans
Source: Alliance of Genome Resources disease annotations
Evidence codes: IEA electronic annotation

A developmental and epileptic encephalopathy that is characterized by severe developmental delay and epileptic encephalopathy, massive reduction of white matter, hypo-/aplasia of the corpus callosum, neurodevelopmental arrest, and early death and that has material basis in homozygous or compound heterozygous mutation in the SNF8 gene on chromosome 17q21.

Associated genes (1):
- vps-22 (Vacuolar-sorting protein SNF8): implicated via orthology, IEA based on SNF8 (Hsa)

Identifier: DOID:0051087
Synonyms: DEE115
Parent terms: is a autosomal recessive disease; is a developmental and epileptic encephalopathy
